Organism: Homo sapiens
Source: Probes & Drugs

Targets (6):
- CD207 (CD207 molecule): biochemical pActivity 5.56
- F2 (coagulation factor II, thrombin): biochemical pActivity 9.1
- MASP2 (MBL associated serine protease 2): biochemical pActivity 5.2
- PRSS1 (serine protease 1): biochemical pActivity 5.75
- PRSS2 (serine protease 2): biochemical pActivity 5.75
- PRSS3 (serine protease 3): biochemical pActivity 5.75

Compound: L-375378
